inositol-5-diphosphate-1,2,3,4,6-pentakisphosphate diphosphatase activity
Schizosaccharomyces pombe, Gene Ontology annotations

Catalysis of the reaction: 5-diphospho-1D-myo-inositol 1,2,3,4,6-pentakisphosphate + H2O = 1D-myo-inositol 1,2,3,4,5,6-hexakisphosphate + phosphate + H+.

Identifier: GO:0052845
Parent terms: is a inositol diphosphate pentakisphosphate diphosphatase activity
Aspect: molecular function
Evidence codes: IBA biological aspect of ancestor; IDA direct assay; IEA electronic annotation

Genes annotated directly (2):
- aps1 (diadenosine 5',5'''-p1,p6-hexaphosphate hydrolase Aps1): enables, IDA PMID:38940614; IBA
- siw14 (inositol pyrophosphatase Siw14): enables, IDA PMID:37772819; IEA
